GO term: sphingoid biosynthetic process
Species: Saccharomyces cerevisiae S288C
Database: Gene Ontology annotations
Description: The chemical reactions and pathways resulting in the formation of sphingoids, any of a class of compounds comprising sphinganine and its homologues and stereoisomers, and derivatives of these compounds.
Identifier: GO:0046520
Synonyms: sphingoid anabolism; sphingoid biosynthesis; sphingoid formation; sphingoid synthesis
Parent terms: is a sphingolipid biosynthetic process; is a sphingoid metabolic process
Child terms with annotated genes: sphingosine biosynthetic process (4)
Aspect: biological process
Evidence codes: IBA biological aspect of ancestor

Genes annotated directly (1):
- SUR2 (sphingosine hydroxylase): involved in, IBA

Further genes annotated to more specific terms (4):
- LCB1 (serine C-palmitoyltransferase LCB1)
- LCB2 (serine C-palmitoyltransferase LCB2)
- LCB4 (sphinganine kinase LCB4)
- LCB5 (sphinganine kinase LCB5)
